Compounds and their targets, DGIdb
Organism: Homo sapiens

DEXAMETHASONE PALMITATE: ESRRA (TTD)
CORTICOSTEROID: ESRRA (TTD)
PREGNENOLONE: ESRRA (TTD); NFE2L2 (DTC)
1-CYCLOHEXYL-N-{[1-(4-METHYLPHENYL)-1H-INDOL-3-YL]METHYL}METHANAMINE: ESRRA (inhibitor; GuideToPharmacology)
DY131: ESRRB (agonist; GuideToPharmacology); ESRRG (agonist; GuideToPharmacology)
GSK4716: ESRRG (agonist; GuideToPharmacology)
GSK5182: ESRRG (agonist; GuideToPharmacology); ESR1 (inhibitor; GuideToPharmacology)
NSC-127133: EYA2 (DTC); CDC25B (DTC); POLH (DTC)
HMG CoA reductase inhibitors, other combinations: EYS (PharmGKB)
VALEMETOSTAT: EZH1 (inhibitor; GuideToPharmacology, TTD); EZH2 (inhibitor; GuideToPharmacology, TTD)
PMID28394193-Compound-12: EZH2 (TTD)
PMID28394193-Compound-14: EZH2 (TTD)
PMID28394193-Compound-22: EZH2 (TTD)
PMID28394193-Compound-24: EZH2 (TTD)
PMID28394193-Compound-36: EZH2 (TTD)
PMID28394193-Compound-39: EZH2 (TTD)
PMID28394193-Compound-40: EZH2 (TTD)
PMID28394193-Compound-42: EZH2 (TTD)
PMID28394193-Compound-43: EZH2 (TTD)
PMID28394193-Compound-50: EZH2 (TTD)
PMID28394193-Compound-51: EZH2 (TTD)
PMID28394193-Compound-53: EZH2 (TTD)
PMID28394193-Compound-13: EZH2 (TTD)
PMID28394193-Compound-19: EZH2 (TTD)
PMID28394193-Compound-28: EZH2 (TTD)
PMID28394193-Compound-29: EZH2 (TTD)
PMID28394193-Compound-30: EZH2 (TTD)
PMID28394193-Compound-34: EZH2 (TTD)
PMID28394193-Compound-35: EZH2 (TTD)
PMID28394193-Compound-38: EZH2 (TTD)
PMID28394193-Compound-45: EZH2 (TTD)
PMID28394193-Compound-55: EZH2 (TTD)
PMID28394193-Compound-56: EZH2 (TTD)
PMID28394193-Compound-57: EZH2 (TTD)
PMID28394193-Compound-Figure3bI: EZH2 (TTD)
PMID28394193-Compound-Figure3bIII: EZH2 (TTD)
PMID28394193-Compound-Figure5aVIII: EZH2 (TTD)
PMID28394193-Compound-15: EZH2 (TTD)
PMID28394193-Compound-17: EZH2 (TTD)
PMID28394193-Compound-18: EZH2 (TTD)
